GeneRIF Biological Term Annotations
Organism: Homo sapiens
Source: Harmonizome
Statements describing functions of genes distilled from biomedical publications

intralumenal: EGFR, IFITM3, PMEL, PTPN23, SCAMP3, USP8
studywide: BIK, LIG1, TP53
pchi2: ERCC1, ERCC2
s595: CDK2, EEF2, EEF2K
pai: CCL5, IFNG, S100A8, SERPINE1
atrazine: ATP5ME, CYP19A1, NR5A1
  A diamino-1,3,5-triazine that is 1,3,5-triazine-2,4-diamine substituted by a chloro group at position 6 while one of hydrogens of each amino group is replaced respectively by an ethyl and a propan-2-yl group. (Chemical Entities of Biological Interest Ontology, CHEBI_15930)
pads: GJB2, KRT9, MIR93
dairy: APOA2, LCT, VDR, ZNF410
postaxial: EVC, EVC2, GLI3, HOXA@, LMBR1, SHH
spermatid: CREM, FUT5, NME9
  One of the haploid cells that are formed by division of the secondary spermatocytes and that differentiate into spermatozoa. (BRENDA Tissue and Enzyme Source Ontology, BTO_0001274)
pa700: PSMC4, PSMD4
afatinib: EGFR, MCL1, PRKAA1, RAB11A
  A quinazoline compound having a 3-chloro-4-fluoroanilino group at the 4-position, a 4-dimethylamino-trans-but-2-enamido group at the 6-position, and an (S)-tetrahydrofuran-3-yloxy group at the 7-position. Used (as its dimaleate salt) for the first-line treatment of patients with metastatic non-small cell lung cancer. (Chemical Entities of Biological Interest Ontology, CHEBI_61390)
tocotrienol: ESR2, HIF1A, TNFRSF10B
pseudo: CD81, COPS6, FSCN1, SCARB1
mr1b: MR1, MR1P1
s1p4: ERBB2, MAPK1, MAPK3, S1PR4, SPHK1, SPHK2
sifa: RHOA, SNW1
ssecks: AKAP12, PRKCA
s100a15a: MOXD2P, NEWENTRY
t21: INHBA, RPA1
mirna200a: MIR155, MIR200A
masitinib: ABCC10, KIT
  A member of the class of benzamides that is the carboxamide resulting from the formal condensation of the carboxy group of 4-[(4-methylpiperazin-1-yl)methyl]benzoic acid with the primary amino group of 4-methyl-N(3)-[4-(pyridin-3-yl)-1,3-thiazol-2-yl]benzene-1,3-diamine. It is a highly selective oral tyrosine kinase inhibitor. (Chemical Entities of Biological Interest Ontology, CHEBI_63450)
ukhc: KIF5B, SNAP23
schimmelpenning: HRAS, KRAS
pgh: CYP4F8, GH2, LEP, PTGES, PTGS2
eh3: EPHX3, EPHX4
microinvasive: FASN, LAMC2, MMP2, MMP9, PROX1
ddd: ADAM10, MMP1
msci: DRD3, H2AX
mir2965p: BBC3, MIR296, PIN1
